Golgi organization
Mus musculus, Gene Ontology annotations

A process that is carried out at the cellular level which results in the assembly, arrangement of constituent parts, or disassembly of the Golgi apparatus.

Identifier: GO:0007030
Synonyms: Golgi apparatus organization; Golgi organisation
Parent terms: is a organelle organization; part of endomembrane system organization
Child terms with annotated genes: vesicle fusion with Golgi apparatus (10); Golgi inheritance (12); Golgi ribbon formation (11); Golgi disassembly (6); Golgi reassembly (5)
Aspect: biological process
Evidence codes: IBA biological aspect of ancestor; IDA direct assay; IEA electronic annotation; IGI genetic interaction; IMP mutant phenotype; ISO sequence orthology; ISS sequence or structural similarity

Genes annotated directly (36):
- Ap5z1 (adaptor-related protein complex 5, zeta 1 subunit): acts upstream of or within, IMP PMID:30930081
- Atp8b5 (ATPase, class I, type 8B, member 5): involved in, IMP PMID:19657017; IBA
- Bhlha15 (basic helix-loop-helix family, member a15): acts upstream of or within, IMP (occurs in acinar cell) PMID:15665001
- Blzf1 (basic leucine zipper nuclear factor 1): acts upstream of or within, ISO | involved in, IEA; IBA
- Caln1 (calneuron 1): acts upstream of or within, IMP (occurs in dendrite) PMID:37355986
- Cog2 (component of oligomeric golgi complex 2): involved in, IEA; IBA; ISO
- Coro7 (coronin 7): acts upstream of or within, IMP PMID:27143109
- Csnk1d (casein kinase 1, delta): acts upstream of or within, ISO
- Dym (dymeclin): involved in, ISS; IBA; ISO
- Fbxw8 (F-box and WD-40 domain protein 8): involved in, ISS (occurs in cerebellar granule cell; occurs in cerebral cortex neuron; occurs in hippocampal neuron); ISO; IEA
- Gak (cyclin G associated kinase): acts upstream of or within, IMP (occurs in hepatocyte) PMID:18434600 | involved in, ISS; ISO
- Golga5 (golgin A5): involved in, IEA; ISS; IBA; ISO
- Gorasp1 (golgi reassembly stacking protein 1): acts upstream of or within, IMP PMID:24795147 | involved in, ISS (occurs in cerebellar granule cell); IBA; ISO; IEA
- Gorasp2 (golgi reassembly stacking protein 2): acts upstream of or within, IDA (occurs in fibroblast) PMID:39765234; IMP (occurs in fibroblast) PMID:39765234 | involved in, IBA; ISO; IEA
- Hikeshi (heat shock protein nuclear import factor): acts upstream of or within, IMP PMID:16157679
- Hook1 (hook microtubule tethering protein 1): acts upstream of or within, IMP (occurs in spermatid) PMID:16540102
- Htt (huntingtin): involved in, ISO; IEA
- Kifc3 (kinesin family member C3): acts upstream of or within, IMP PMID:12135985
- Lrrk2 (leucine-rich repeat kinase 2): acts upstream of or within, IGI with Rab29 PMID:24510904 | involved in, IBA; IEA; ISO
- Naglu (alpha-N-acetylglucosaminidase (Sanfilippo disease IIIB)): acts upstream of or within, IMP PMID:21037080
- Nploc4 (NPL4 homolog, ubiquitin recognition factor): involved in, ISS; ISO; IEA
- Obsl1 (obscurin-like 1): involved in, ISO; IEA
- Optn (optineurin): involved in, ISO; IEA
- Ptk2b (PTK2 protein tyrosine kinase 2 beta): acts upstream of or within, IMP PMID:29911975
- Rab1b (RAB1B, member RAS oncogene family): involved in, ISS; IEA
- Rab29 (RAB29, member RAS oncogene family): acts upstream of or within, IGI with Lrrk2 PMID:24510904 | involved in, ISS; ISO
- Slc39a13 (solute carrier family 39 (metal ion transporter), member 13): acts upstream of or within, IMP PMID:39765234
- Sptbn5 (spectrin beta, non-erythrocytic 5): acts upstream of or within, ISO PMID:23704327
- Surf4 (surfeit gene 4): involved in, IBA; IEA; ISO
- Tbc1d20 (TBC1 domain family, member 20): acts upstream of or within, IMP PMID:24239381 | involved in, IBA; IEA; ISO
- Tjap1 (tight junction associated protein 1): acts upstream of or within, IMP PMID:22841714 | involved in, IBA
- Tmed10 (transmembrane p24 trafficking protein 10): involved in, IDA PMID:10660306; IBA; ISO
- Trip11 (thyroid hormone receptor interactor 11): acts upstream of or within, IMP (occurs in chondrocyte; occurs in metanephros) PMID:20089971 | involved in, IBA
- Uso1 (USO1 vesicle docking factor): acts upstream of or within, IMP (occurs in multi fate stem cell) PMID:23185636
- Yipf5 (Yip1 domain family, member 5): acts upstream of or within, IDA PMID:25208654
- Yipf7 (Yip1 domain family, member 7): acts upstream of or within, IDA PMID:25208654

Genes annotated directly: involved in, IBA (19):
- Acbd3 (acyl-Coenzyme A binding domain containing 3)
- Atp8b1 (ATPase, class I, type 8B, member 1)
- Atp8b2 (ATPase, class I, type 8B, member 2)
- Atp8b3 (ATPase, class I, type 8B, member 3)
- Atp8b4 (ATPase, class I, type 8B, member 4)
- Golga2 (golgin A2)
- Hid1 (HID1 domain containing)
- Huwe1 (HECT, UBA and WWE domain containing 1)
- Pi4k2a (phosphatidylinositol 4-kinase type 2 alpha)
- Pi4k2b (phosphatidylinositol 4-kinase type 2 beta)
- Tango2 (transport and golgi organization 2)
- Tmed1 (transmembrane p24 trafficking protein 1)
- Tmed11 (transmembrane p24 trafficking protein 11)
- Tmed3 (transmembrane p24 trafficking protein 3)
- Tmed4 (transmembrane p24 trafficking protein 4)
- Tmed6 (transmembrane p24 trafficking protein 6)
- Tmed7 (transmembrane p24 trafficking protein 7)
- Vmp1 (vacuole membrane protein 1)
- Vps51 (VPS51 GARP complex subunit)

Genes annotated directly: involved in, ISO (10):
- Arhgef7 (Rho guanine nucleotide exchange factor)
- Cdc42 (cell division cycle 42)
- Cit (citron)
- Clasp1 (CLIP associating protein 1)
- Cltc (clathrin heavy chain)
- Cog3 (component of oligomeric golgi complex 3)
- Garin4 (golgi associated RAB2 interactor family member 4)
- Nsfl1c (NSFL1 (p97) cofactor (p47))
- Syne1 (spectrin repeat containing, nuclear envelope 1)
- Vcpip1 (valosin containing protein (p97)/p47 complex interacting protein 1)

Genes annotated directly: involved in, ISS; IEA; ISO (13):
- Bag5 (BCL2-associated athanogene 5)
- Fam174b (family with sequence similarity 174, member B)
- Prkd1 (protein kinase D1)
- Rab1a (RAB1A, member RAS oncogene family)
- Rab2a (RAB2A, member RAS oncogene family)
- Rab2b (RAB2B, member RAS oncogene family)
- Rab30 (RAB30, member RAS oncogene family)
- Rab43 (RAB43, member RAS oncogene family)
- Rab6b (RAB6B, member RAS oncogene family)
- Rab8a (RAB8A, member RAS oncogene family)
- Stx17 (syntaxin 17)
- Usp6nl (USP6 N-terminal like)
- Vps13b (vacuolar protein sorting 13B)

Genes annotated directly: involved in, IEA; ISO (9):
Cog5, Cog8, Trappc11, Lman1, Trappc12, Trappc8, Dync2h1, Zw10, Cog1

Genes annotated directly: involved in, IBA; ISO (6):
Arhgap21, Cog4, Cog6, Cog7, Gbf1, Plekhm2

Genes annotated directly: involved in, ISS; ISO (5):
Clasp2, Csnk1a1, Arl1, Myo18a, Cul7

Genes annotated directly: involved in, ISS; IBA; IEA; ISO (7):
Arfgef1 Golph3 Golph3l Hace1 Lysmd3 Tmed2 Tmed9

Further genes annotated to more specific terms (19):
Pdcd10 Vti1b Yipf4 Vrk1 Vamp7 Bet1 Stk25 Tmed5 Gcc2 Ywhaz Plk3 Map2k1 Vamp4 Stx5a Fhdc1 Sec22b Prmt5 Cdk1 Vti1a
